Disease: congenital contractural arachnodactyly
Species: Caenorhabditis elegans
Database: Alliance of Genome Resources disease annotations
Description: A distal arthrogryposis characterized by contractures, arachnodactyly, scoliosis, and crumpled ears that has material basis in heterozygous mutation in the FBN2 gene on chromosome 5q23.3.
Identifier: DOID:0111595
Synonyms: Beals-Hecht syndrome; Beals syndrome; CCA; contractural arachnodactyly, Beals type; DA9; distal arthrogryposis type 9
Parent terms: is a distal arthrogryposis; is a autosomal dominant disease; is a physical disorder; is a Arachnodactyly; is a Contracture
Evidence codes: IEA electronic annotation

Associated genes (1):
- mua-3 (Transmembrane cell adhesion receptor mua-3): implicated via orthology, IEA based on FBN2 (Hsa)
